# mmu-miR-466i-3p

Organism: Mus musculus
Source: DIANA-TarBase v9

Targets supported by HITS-CLIP (18):
Adamtsl3 Adpgk Ak2 Ankrd11 Ccny Cpsf6 Epas1 Fbxl14 Med31 P3h4 Rest Scg2 Syncrip Top2a Tusc2 Wapl Wdr82 Zfp740
